Organism: Homo sapiens
Source: Harmonizome dataset PhosphoSitePlus Substrates of Kinases
Set type: kinase
Association: substrate-kinase associations from low-throughput or high-throughput phosphoproteomics data
Measurement: association by data aggregation

Genes (1):
GSK3B

Set: MAP4K5
mitogen-activated protein kinase kinase kinase kinase 5. This gene encodes a member of the serine/threonine protein kinase family, that is highly similar to yeast SPS1/STE20 kinase. Yeast SPS1/STE20 functions near the beginning of the MAP kinase signal cascades that is essential for yeast pheromone response. This kinase was shown to activate Jun kinase in mammalian cells, which suggested a role in stress response. Two alternatively spliced transcript variants encoding the same protein have been described for this gene. [provided by RefSeq, Jul 2008] (NCBI Entrez Gene Database, 11183)
Link: http://www.ncbi.nlm.nih.gov/gene/11183
